Organism: Xenopus tropicalis
Source: Gene Ontology annotations
Aspect: molecular function
Evidence codes: IBA biological aspect of ancestor; IEA electronic annotation

Genes annotated directly (2):
- decr1: enables, IBA
- decr2: enables, IEA; IBA

GO term: 2,4-dienoyl-CoA reductase (NADPH) activity
Catalysis of the reactions: a 4,5-saturated-(2E)-enoyl-CoA + NADP+ = a (2E,4E)-dienoyl-CoA + H+ + NADPH, and a (2E,4Z)-dienoyl-CoA + H+ + NADPH = a 4,5-saturated-(2E)-enoyl-CoA + NADP+.
Identifier: GO:0008670
Parent terms: is a oxidoreductase activity, acting on the CH-CH group of donors, NAD or NADP as acceptor
